# Minocycline Action Pathway

Organism: Homo sapiens
Source: PathWhiz, Enrichment Map gene sets

Genes (1):
rplS

Identifier: PW000360
